# PPP2R3B human tf ARCHS4 coexpression

Organism: Homo sapiens
Source: Enrichr library ARCHS4 TFs Coexp
Set type: genes whose expression correlates most with the named gene across public RNA-seq samples
Resource: http://amp.pharm.mssm.edu/archs4

Genes (299):
CAV3 OGDH TNNT1 TNNT3 PEBP4 SIX1 C19orf47 ASB16 RPL3L COQ8A SPEG PROB1 P2RX6 MUSTN1 MYL11 CTDNEP1 DUSP26 CAND2 PRKAG3 FEM1A PACSIN3 CASQ1 CKM LDHD MYH7B
TEAD4 MYH1 SLN CHRNG SMTNL2 FLNC FHOD1 GTPBP6 MTA1 MYOZ2 LRRC39 CKMT2 APOBEC2 YBX3 UCP3 ZNF106 FHL1 ITGB1BP2 TNNC1 ANKRD2 PLCD4 S100A1 MYL1 MYBPC1 PRKAA2
PLPP7 ITGA7 SMCO1 SH3BGR COX7A1 HJV ATP5F1D ATP2A1 AK1 TCAP RASA4B DES PFKM KLHL41 ATP1B4 RABL6 SYNM SYNPO PDLIM3 DMPK DUSP29 MYL6B ASB11 XIRP1 MLIP
DYRK1B CA3 HSPB7 RAD23A WDR62 ART3 ASB10 ART1 SHISA4 NEXN SLC41A1 ZBTB47 PPP1R1A PPP1R3C CALML6 STK25 MYOT STAC3 LRRC14B NRAP TMEM143 GAMT KLHL40 FABP3 TACC2
KLHL30 PDE4DIP PRKACA KLHL38 MYH2 CAP2 RYR1 TRIM54 FBP2 PTP4A3 MYOZ1 MYLK2 IDI2 TMEM38A ESRRA USP13 ALPK3 MSS51 ACTN3 ENO3 SGCD CDH15 MYOM3 MYOM1 ADSS1
IDH2 ACO2 C10orf71 LRRC2 CARM1 CSRP3 HSPB3 ANKRD23 CACNG1 TMEM52 MAPK12 PPDPFL FSD2 CLCN1 NT5C1A HSPB6 JPH1 MYO18B AMPD1 CHRNA10 LRRC30 SNTA1 CFL2 KCNJ12 TMEM233
JPH2 XIRP2 MYL2 CYB5R1 PGAM2 IP6K3 PERM1 ASB2 PCNT FBXO40 CMYA5 TPM2 ADPRHL1 SMARCD3 ABLIM2 MAMSTR ACTN2 MACROD1 PHKG1 SRL COX6A2 AGL KCNJ11 KLHL31 ASB12
HSPB8 TRDN MYPN LBX1 MAF1 PHKA1 ASB5 SMTNL1 PPP1R27 FXYD1 MYBPC2 FHL3 TNNC2 TNNI1 CLIC5 STBD1 WI2-1896O14.1 TTN PYGM RASA4 YIPF7 LRRC47 CH17-472G23.4 MIB2 MYADML2
MBD3 HRC CAPN3 KBTBD13 CORO6 RNF123 SYNPO2 GYS1 NEB RRAD GPD1L FYCO1 SCN4A OBSCN MYO18A AC013461.1 DNAJB5 SEMA6C PLN CACNG6 LDB3 POPDC2 TNNI2 SYNPO2L MB
ZNF865 RP11-766F14.2 MYBPH MAST2 SLC25A4 TRIM7 PPP1R3A LMOD2 SRPK3 FITM1 RPL7P3 LMCD1 VGLL2 MYH7 RAPSN SMPX DDIT4L SLC25A12 DCAF6 ABRA SLC29A2 DUSP13B PFKFB1 RBM24 ACTA1
MYOM2 KBTBD12 NMRK2 UNC45B MYOZ3 RP11-451G4.2 LRRC20 KLHL34 TMOD4 DVL1 TRIM63 CTB-50L17.10 HHATL COQ10A STYXL2 SVIL ATP2A2 ZNF768 RTN2 NFE2L1 TCEA3 CPT1B SGCG TXLNB KCNS3
CACNB1 TNNT2 MYOD1 POLRMT DHRS7C BIN1 HSPB2-C11orf52 FNDC5 POPDC3 ACHE MYF6 ZNF358 KIF1C EMC10 CACNA1S PGM1 TRIM72 SPTB MYL3 SYPL2 SMYD1 GPT2 FBRSL1 CASQ2
